Organism: Gallus gallus
Source: Gene Ontology annotations
Aspect: biological process
Evidence codes: IEA electronic annotation

Genes annotated directly (1):
- PWWP2B (PWWP domain containing 2B): involved in, IEA

Further genes annotated to more specific terms (70):
ADAM17, LEPR, IRF4, GRB10, PLACL2, RB1, DYNC1H1, CPT2, OGT, ATF4, CEBPB, CIDEA, IP6K1, OMA1, ALPL, HCRT, TSHR, HADH, DBH, ARRDC3, KDM3A, QKI, A0A8V0YDX3, NOTCH1, MFN2,
ADAMTS5, PEMT, PHOX2B, HSF1, FFAR4, STK11, PRLR, TLR4, LGR4, FLCN, OXTR, JAK2, FABP4, RBPJ, LAMA4, ADRB1, NR1D1, PPARGC1B, ZBTB7B, LOC107049895, A0A8V0XX09, CMKLR1, A0A8V0XD43, APPL2, CD36,
EBF2, HDAC3, TRPV2, PGAM5, ZNF423, TLE3, CAV1, DECR1, KDM1A, ESRRG, HOXC10, ACOT11, GHRL, IL18R1, KSR2, STAT6, IL15, ZNF516, PLCL2, NR1H3

GO term: regulation of cold-induced thermogenesis
Any process that modulates the frequency, rate or extent of cold-induced thermogenesis.
Identifier: GO:0120161
Parent terms: is a regulation of multicellular organismal process
Regulates: regulates cold-induced thermogenesis
Child terms with annotated genes: positive regulation of cold-induced thermogenesis (43); negative regulation of cold-induced thermogenesis (27)
